GO term: U4 snRNA binding
Species: Schizosaccharomyces pombe
Database: Gene Ontology annotations
Description: Binding to a U4 small nuclear RNA (U4 snRNA).
Identifier: GO:0030621
Parent terms: is a snRNA binding
Aspect: molecular function
Evidence codes: IBA biological aspect of ancestor

Genes annotated directly (1):
- rna4 (Prp4 family U4/U5/U6 small nuclear ribonucleoprotein complex subunit): enables, IBA
